# embryonic pattern specification

Organism: Canis lupus familiaris
Source: Gene Ontology annotations
Aspect: biological process
Evidence codes: IBA biological aspect of ancestor; IEA electronic annotation

The process that results in the patterns of cell differentiation that will arise in an embryo.

Genes annotated directly (3):
- OOEP (oocyte expressed protein): involved in, IBA; IEA
- RIPPLY1 (ripply transcriptional repressor 1): involved in, IBA; IEA
- RIPPLY3 (ripply transcriptional repressor 3): involved in, IBA; IEA

Genes annotated directly: involved in, IEA (4):
A0A8I3NJS9, DOP1B, SMAD2, ERBB4

Genes annotated directly: involved in, IBA (5):
- CDX1 (caudal type homeobox 1)
- MEIS2 (Meis homeobox 2)
- CDX4 (caudal type homeobox 4)
- CDX2 (caudal type homeobox 2)
- MEIS1 (Meis homeobox 1)

Further genes annotated to more specific terms (19):
CHRD COBL FZD5 MESP1 MESP2 NEUROG1 NRP2 PLD6 SEMA3F SMAD6 TASOR TDRD1 TDRD5 TDRD6 TDRD7 TDRKH TIFAB WNT1 WNT5A

Identifier: GO:0009880
Parent terms: is a pattern specification process; part of embryo development
Child terms with annotated genes: embryonic axis specification (17); somite specification (1); blastoderm segmentation (13)
